GO term: cytolysis
Species: Dictyostelium discoideum
Database: Gene Ontology annotations
Description: The rupture of cell membranes and the loss of cytoplasm.
Identifier: GO:0019835
Parent terms: is a cellular process
Aspect: biological process
Evidence codes: IMP mutant phenotype

Genes annotated directly (2):
- DDB_G0272074 (hypothetical protein): involved in, IMP PMID:33614529
- DDB_G0270070 (phospholipase D): involved in, IMP PMID:40320828
